Gene list: KIAA1407
Species: Homo sapiens
Database: Harmonizome dataset Pathway Commons Protein-Protein Interactions
Description: KIAA1407.  (NCBI Entrez Gene Database, 57577)
Link: http://www.ncbi.nlm.nih.gov/gene/57577
Set type: interacting protein
Association: protein-protein associations from low-throughput or high-throughput protein-protein interaction data
Measurement: association by data aggregation

Genes (8):
- CALCOCO2 (calcium binding and coiled-coil domain 2)
- MTPAP (mitochondrial poly(A) polymerase)
- TBK1 (TANK binding kinase 1)
- PRRC2A (proline rich coiled-coil 2A)
- AZI2 (5-azacytidine induced 2)
- TBKBP1 (TBK1 binding protein 1)
- FMR1 (fragile X messenger ribonucleoprotein 1)
- MAVS (mitochondrial antiviral signaling protein)
